Set: striated muscle contraction
Species: Danio rerio
Database: FishEnrichr library Phenotype GeneRIF Predicted zscore
Set type: genes predicted for the term from their co-expression with genes already linked to it

Genes (97):
- meis1b (Meis homeobox 1 b)
- atp1a2a (ATPase Na+/K+ transporting subunit alpha 2a)
- bmp10 (bone morphogenetic protein 10)
- nppb (natriuretic peptide B)
- myo1cb (myosin Ic, paralog b)
- dusp6 (dual specificity phosphatase 6)
- slit3 (slit homolog 3 (Drosophila))
- nppa (natriuretic peptide A)
- gapdh (glyceraldehyde-3-phosphate dehydrogenase)
- flncb (filamin C, gamma b (actin binding protein 280))
- tgfb3 (transforming growth factor, beta 3)
- tnnt3a (troponin T type 3a (skeletal, fast))
- lrrc39 (leucine rich repeat containing 39)
- dlst (dihydrolipoamide S-succinyltransferase)
- tnnt2a (troponin T type 2a (cardiac))
- rtn4a (reticulon 4a)
- smyd1b (SET and MYND domain containing 1b)
- tgfb2 (transforming growth factor, beta 2)
- tmod4 (tropomodulin 4 (muscle))
- rapsn (receptor-associated protein of the synapse, 43kD)
- cdh5 (cadherin 5)
- mybpc1 (myosin binding protein C1)
- gata5 (GATA binding protein 5)
- itgav (integrin subunit alpha V)
- myh10 (myosin, heavy chain 10, non-muscle)
- macf1a (microtubule actin crosslinking factor 1a)
- notch1b (notch receptor 1b)
- lama5 (laminin subunit alpha 5)
- myo18ab (myosin XVIIIA b)
- hspb11 (heat shock protein, alpha-crystallin-related, b11)
- actn3a (actinin alpha 3a)
- col1a1b (collagen, type I, alpha 1b)
- trim63a (tripartite motif containing 63a)
- vclb (vinculin b)
- smyd1a (SET and MYND domain containing 1a)
- actc2 (actin, alpha, cardiac muscle 2)
- popdc2 (popeye domain cAMP effector 2)
- cav3 (caveolin 3)
- kank2 (KN motif and ankyrin repeat domains 2)
- ppp2r3a (protein phosphatase 2, regulatory subunit B'', alpha)
- pgk1 (phosphoglycerate kinase 1)
- mylk3 (myosin light chain kinase 3)
- gja2 (gap junction protein, alpha 2)
- mef2ca (myocyte enhancer factor 2ca)
- rock2a (rho-associated, coiled-coil containing protein kinase 2a)
- trpv4 (transient receptor potential cation channel, subfamily V, member 4)
- rnf207b (ring finger protein 207b)
- col4a5 (collagen type IV alpha 5 chain)
- mcamb (melanoma cell adhesion molecule b)
- cmlc1 (cardiac myosin light chain-1)
- yap1 (Yes1 associated transcriptional regulator)
- gata4 (GATA binding protein 4)
- itgb1a (integrin subunit beta 1a)
- adgra2 (adhesion G protein-coupled receptor A2)
- styxl2 (serine/threonine/tyrosine interacting like 2)
- kcnh6a (potassium voltage-gated channel subfamily H member 6a)
- myo18aa (myosin XVIIIAa)
- tnni2a.4 (troponin I type 2a (skeletal, fast), tandem duplicate 4)
- vdac2 (voltage-dependent anion channel 2)
- gpib (glucose-6-phosphate isomerase b)
- cavin1b (caveolae associated protein 1b)
- tbx5a (T-box transcription factor 5a)
- mustn1b (musculoskeletal, embryonic nuclear protein 1b)
- pdlim7 (PDZ and LIM domain 7)
- col18a1a (collagen type XVIII alpha 1 chain a)
- mylpfa (myosin light chain, phosphorylatable, fast skeletal muscle a)
- chrnd (cholinergic receptor nicotinic delta subunit)
- amotl2a (angiomotin like 2a)
- cav1 (caveolin 1)
- smyhc1 (slow myosin heavy chain 1)
- hspb7 (heat shock protein family B (small) member 7)
- dtnba (dystrobrevin, beta a)
- nme2b.2 (NME/NM23 nucleoside diphosphate kinase 2b, tandem duplicate 2)
- unc45b (unc-45 myosin chaperone B)
- rbm24a (RNA binding motif protein 24a)
- wwtr1 (WW domain containing transcription regulator 1)
- sgca (sarcoglycan, alpha)
- col4a6 (collagen, type IV, alpha 6)
- sgcd (sarcoglycan, delta (dystrophin-associated glycoprotein))
- fbn3 (fibrillin 3)
- frem3 (Fras1 related extracellular matrix 3)
- akt2 (AKT serine/threonine kinase 2)
- myhz2 (myosin, heavy polypeptide 2, fast muscle specific)
- smad1 (SMAD family member 1)
- capzb (capping actin protein of muscle Z-line subunit beta)
- plxnb2a.1 (plexin b2a, tandem duplicate 1)
- jam3b (junctional adhesion molecule 3b)
- ngs (notochord granular surface)
- cdh2 (cadherin 2, type 1, N-cadherin (neuronal))
- mybpc2b (myosin binding protein Cb)
- creb3l2 (cAMP responsive element binding protein 3 like 2)
- ryr1a (ryanodine receptor 1a (skeletal))
- zeb1b (zinc finger E-box binding homeobox 1b)
- col11a2 (collagen, type XI, alpha 2)
- rbm24b (RNA binding motif protein 24b)
- dmd (dystrophin)
- msrb3 (methionine sulfoxide reductase B3)
